Acinar cell, Salivary gland
Homo sapiens, CellMarker 2.0

Cell Ontology: CL:0000622
Papers: Bone morphogenetic protein-6 is a marker of serous acinar cell differentiation in normal and neoplastic human salivary gland. Cancer research 1999 (PMID 10582704)
Tissue: Salivary gland
Condition: normal

Marker genes (1):
- BMP6 (bone morphogenetic protein 6): experiment (PMID 10582704)
